# age related macular degeneration 1

Organism: Xenopus tropicalis
Source: Alliance of Genome Resources disease annotations
Evidence codes: IEA electronic annotation

An age related macular degeneration associated with polymorphism in the hemicentin gene (HMCN1) on chromosome 1q25.3-q31.1.

Associated genes (10):
- apob (apolipoprotein B): implicated via orthology, IEA based on APOB (Hsa)
- apoe (apolipoprotein E): implicated via orthology, IEA based on APOE (Hsa)
- cfh (complement factor H): implicated via orthology, IEA based on CFHR1 (Hsa)
- cfhr5 (complement factor H related 5): implicated via orthology, IEA based on CFHR1 (Hsa)
- cryba1 (crystallin beta A1): implicated via orthology, IEA based on Cryba1 (Mmu)
- hmcn1 (hemicentin 1): implicated via orthology, IEA based on HMCN1 (Hsa)
- LOC100497496 (coagulation factor XIII B chain): implicated via orthology, IEA based on CFHR1 (Hsa)
- LOC100497957 (coagulation factor XIII B chain): implicated via orthology, IEA based on CFHR1 (Hsa)
- svep1l (sushi, von Willebrand factor type A, EGF and pentraxin domain containing 1 like): implicated via orthology, IEA based on CFHR1 (Hsa)
- vldlr (very low density lipoprotein receptor): implicated via orthology, IEA based on Vldlr (Mmu)

Identifier: DOID:0110014
Synonyms: age related maculopathy 1; ARMD1
Parent terms: is a age related macular degeneration
